medium-term memory
Homo sapiens, Gene Ontology annotations

The memory process that deals with the storage, retrieval and modification of information received at a time ago that is intermediate between that of short and long term memory (30min - 7hrs in Drosophila melanogaster).

Identifier: GO:0072375
Synonyms: middle-term memory
Parent terms: is a memory
Aspect: biological process
Evidence codes: IEA electronic annotation

Genes annotated directly (1):
- FOS (Fos proto-oncogene, AP-1 transcription factor subunit): involved in, IEA
